Organism: Homo sapiens
Source: Harmonizome dataset Pathway Commons Protein-Protein Interactions
Set type: interacting protein
Association: protein-protein associations from low-throughput or high-throughput protein-protein interaction data
Measurement: association by data aggregation

Genes (295):
TUT4, H2BC12L, TPX2, RPL23, RBM14, H2BC13, RPS20, PIP, ATP5F1B, RPL36AL, TUBA4A, TPI1, SYNCRIP, LIN28A, PIK3R1, RPL36A, SF3A2, IGF2BP3, MYH9, RPL14, H1-10, XPO1, SNRPD3, NBPF8, CCT5,
DDX3Y, RPL30, HSP90AA1, HNRNPR, STAU1, HNRNPA1, TUBA1A, EIF5A2, RPS3A, RPL4, RPL24, H2BC3, YWHAB, WDR6, MYH10, SUMO2, MKI67, PPIA, SUMO3, H1-4, DHX30, H2AC7, H2BC26, RPL26L1, LDHB,
RPS3, PTMA, H2BC5, RPL32, IRS4, TOP1, RALY, SNRPF, IGF2BP1, ILF2, HNRNPA2B1, SPRR2B, HDAC5, MFAP2, RPL31, XRN2, YBX1, CFL1, RPS26, ATXN2L, RPL19, YBX3, RPL27A, RPS24, RPL7,
FLNB, SPRR2A, SLC25A4, ENO1, MSI2, HSP90AB1, MDH2, H2BC7, SNRPA, IQCH, UBE2I, EZH2, PPP1CB, PGAM2, RPL7A, ZC3H11A, RNASEH1, MARCKS, PIK3R2, AGO2, HSD17B10, RPLP1, HSPD1, DICER1, PGAM1,
HNRNPDL, NOP2, RPL18, RPS19, H1-6, ENO2, RPL23A, TAF1, JUP, SERBP1, H2BC14, SPRR2E, RPS16, TLN1, CAND1, PGK1, PABPN1, BASP1, HNRNPA0, IGF2BP2, RPL35, NEFH, PGAM4, H2AC19, RPS18,
KHDRBS1, RPL11, PIK3CA, SRSF1, RPLP0, SPRR2G, RPL34, RPA3, TARDBP, ADCY5, MPG, TARBP2, HNRNPL, DDX5, HNRNPC, TUBB4B, RPL12, PPP1CC, SSB, CKB, HNRNPAB, HNRNPF, MRPL12, MOV10, ALYREF,
FIP1L1, SUZ12, UPF1, EIF5AL1, DLST, PABPC4, H2BC18, PRKRA, RPS10, H2AC14, CALM1, RPL21, EIF6, ERG, RTCB, RPL3, EIF5A, ILF3, SLC25A5, H1-1, EEF1A2, YWHAG, DDX3X, RPL6, LGALS3BP,
EEF1A1, H2BC9, HSPA1B, SF3A1, TAF15, GAPDH, HNRNPK, PRDX6, PCID2, HDAC9, DHX9, CALR, HNRNPLL, PIK3CB, RPS5, H2BC11, NPM1, RPS2, NUP93, RPL22, YWHAE, MYL6, RPL28, RPL8, RTRAF,
RBMX, MATR3, TPR, H2AC20, RPS12, SFPQ, RPL37A, DSP, SNRPN, ZNF346, YWHAZ, RPL26, ERH, TUBB8, NISCH, FUS, STAU2, PABPC1, UBC, NKRF, CUL3, TUBB2A, ALDOA, H2AJ, TUBB2B,
LRPPRC, DHX36, H2AC12, RPL38, SPRR2D, LENG8, ENY2, PCBP3, TGM2, HDLBP, PAICS, HNRNPH3, HNRNPD, H2BC17, PPP1CA, MYH14, RPL17, H2AC25, PCBP1, RPSA, RPS21, PIK3R3, RPS11, DHX15, YWHAQ,
H2AC13, H4C6, H2BC15, EEF1B2, DDX17, TUBA1C, EIF2B4, RPA2, SUMO1, ENO3, BMI1, H2BC12, H2BC21, SNRPB, PTBP1, STRBP, MIF, MYO1C, EEF1A1P5, HNRNPH2, NSD2, FAU, HRNR, RPA1, RPS4X,
HSPA1L, HNRNPA3, FBXO6, HNRNPM, RNF2, H2AC4, HNRNPUL1, PCBP2, HNRNPH1, SLC25A6, PFN1, EEF2, ELAVL1, RCC1, TUBB, H2AC6, SMC3, EED, HNRNPU, RPL15

Set: ADAR
adenosine deaminase, RNA-specific. This gene encodes the enzyme responsible for RNA editing by site-specific deamination of adenosines. This enzyme destabilizes double-stranded RNA through conversion of adenosine to inosine. Mutations in this gene have been associated with dyschromatosis symmetrica hereditaria. Alternative splicing results in multiple transcript variants. [provided by RefSeq, Jul 2010] (NCBI Entrez Gene Database, 103)
Link: http://www.ncbi.nlm.nih.gov/gene/103
